Organism: Homo sapiens
Source: ChEA3, ENCODE ChIP-seq library
Content: genes bound by the factor in one ENCODE ChIP-seq experiment

Putative targets (279):
VWDE, PYY2, OFD1, H4C5, USP6NL, RNU11, POLR2M, THSD1P1, ZBED5, ANKRD30BL, ATP8B2, ATL2, DNAJB2, SLC25A15, SAMD8, H2AC14, KLF7, CARHSP1, MIR142, ADCK5, LYPLA2, MRAS, GP1BB, TAS2R13, MIR4492,
NR4A3, H2BC15, H2AC13, DYRK1B, LAPTM4B, NAV1, TMED1, ORMDL3, H2AC6, JUN, MAD2L1BP, KLHL30, SH3GL1, TOMM40L, LINC00273, SLC25A23, RPLP1, SLC9A1, TRIM41, IRF6, TMEM79, GPR137, ANKRD34A, OR52A1, TLR5,
RAPGEF6, MRPL39, KMT2E-AS1, FCRLA, RPL11, H2AC21, SLC2A4, ARL15, SV2A, TMEM14B, CRTAP, STYXL1, HEXA, ZNF451, MFGE8, MED18, PHF21A, KLHL24, IDH2, KLHL40, PIAS1, HUS1B, TUBA1B, SLC25A21, SLC39A14,
TMEM60, IER2, YWHAH, SNORA70, ADH5, TCF12, LIG3, RRP12, CELA3B, SSR4P1, SLC41A1, H2BC21, MIR548H2, MAP1LC3B2, NTAN1, MIR1284, CCNL1, CAND2, ADARB1, APAF1, RCSD1, EEA1, MYLK3, MDH2, H4C4,
CALHM5, SGCA, H2BC4, HSPB1, MYBPHL, ALOX12, SMG5, ARMCX6, LIN28A, MAFA, ERRFI1, CAB39, VTRNA1-2, NFX1, SLC35G2, SPRY2, TMEM72, MIR3648-1, ZNF503-AS1, NEURL2, MIR3684, TPST2, SPHK1, STAR, SSBP1,
PDGFB, WEE1, STX16-NPEPL1, GNPTG, RHEB, TSPAN1, RPAIN, BMPR1A, POLR3GL, MIR3190, KLHDC8B, CCDC59, MYL3, PLEC, HBD, RCC1, LHX3, SNAI3, TRAF6, KMT2E, CHAF1A, MYO18B, TRAPPC2, SUPT4H1, SP2,
SELENOW, ERCC6L2-AS1, NEAT1, MALAT1, EXOC3L4, SPINK4, RNF146, KLF6, ZNF436, DUSP16, H1-4, FAM184A, TARS2, PICALM, STX10, POLDIP3, RHOB, ECPAS, BCL9L, STX16, TOB2, H3C2, ANKRD40, H2BC13, TBXA2R,
RAD51AP2, SNAP25, MIR148B, DYRK1A, DDN, ART1, ATP6V0CP3, H2BC5, FH, PTMS, ZC3H4, TTC9B, NFE2L2, CTSA, LINC00339, HDAC5, SPRED2, PPP1R15A, FKBP8, IL23A, SPAG5, METAP1, CNOT10, DNAJB4, H2BC14,
NR4A2, SLC20A2, DMTF1, GADD45A, KIF9, ADGRD1, FBXO22, MIR4638, SNHG3, OXR1, IKBIP, MIR4766, TSPOAP1, PHTF2, DSTYK, LZTS2, SLC39A13, SYNPO2L, VPS45, WDR74, H2AC15, CKB, MIR3191, PRELID3A, TFAM,
PRECSIT, JPX, TBL1X, APOBEC3B, SYT11, BAD, MIR663A, DLEU2, VPS33A, MIR1286, PARP1, PTH2, ARHGEF12, DUSP13B, HSP90AB1, ZFAND5, HEATR5A, XK, HNRNPUL1, ACADM, RNU12, NPAS4, H3C10, RNU4ATAC, PRDX1,
DIRAS1, DUSP8, SEMA4B, BAX, SPATA2, MEF2A, CILP, TNNI3, EGR1, PCNP, NUP88, PPBPP2, CLDN12, SPAG5-AS1, STK11, TMOD1, RCOR2, MRPS30, PLA2G12A, RFX1, H2AC4, PLEKHG4, RASGRP2, KLHL18, GTPBP2,
H2AC20, FSD2, HMGA1, KLF11

Experiment (factor, cell type, genome): MEF2A K562 HG19
